Organism: Arabidopsis thaliana
Source: Gene Ontology annotations
Aspect: molecular function
Evidence codes: ISS sequence or structural similarity

Genes annotated directly (1):
- MBP2 (myrosinase-binding protein 2): enables, ISS PMID:10682349

GO term: thioglucosidase binding
Binding to a thioglucosidase enzyme.
Identifier: GO:0010180
Synonyms: myrosinase binding
Parent terms: is a enzyme binding
